Gene set: testicular neoplasm
Species: Homo sapiens
Database: Harmonizome dataset HPO Gene-Disease Associations
Description: The presence of a neoplasm of the testis. (Human Phenotype Ontology, HP_0010788)
Link: http://compbio.charite.de/hpoweb/showterm?id=HP:0010788
Set type: phenotype
Association: gene-phenotype associations by mapping disease genes to disease phenotypes
Measurement: association by data aggregation

Genes (16):
AKT1, AR, GATA4, GNAS, H19, MAP3K1, NR0B1, NR5A1, PRKAR1A, PTEN, SRY, STK11, STS, VAMP7, WT1, WWOX
